GDPD2 (Homo sapiens): relations recorded in MSigDB transcription factor motif sets

GDPD2 has its expression controlled by LEF1; MAZ; MYOD1; NF1; NR2F2; PAX4; PPARA; RFX1; RUNX1; TCF3; TFAP4; ZEB1; ZIC3.